Organism: Homo sapiens
Source: TransmiR v3, ChIP-seq

Level 1: binding at a predicted promoter (380):
hsa-mir-1302-3, hsa-mir-6769b, hsa-mir-5571, hsa-mir-4684, hsa-mir-221, hsa-mir-4672, hsa-mir-6073, hsa-mir-193a, hsa-mir-656, hsa-mir-7846, hsa-mir-1234, hsa-mir-27b, hsa-mir-410, hsa-mir-4282, hsa-mir-24-1, hsa-mir-150, hsa-mir-6862-2, hsa-mir-2861, hsa-mir-130b, hsa-mir-3150b, hsa-mir-629, hsa-mir-378a, hsa-mir-181b-2, hsa-mir-7852, hsa-mir-339,
hsa-mir-2355, hsa-mir-3680-2, hsa-mir-4736, hsa-mir-4530, hsa-mir-17, hsa-mir-296, hsa-mir-585, hsa-mir-1287, hsa-mir-6789, hsa-mir-4648, hsa-mir-3609, hsa-mir-4539, hsa-mir-6513, hsa-mir-1256, hsa-mir-5696, hsa-mir-6874, hsa-mir-1976, hsa-mir-12122, hsa-mir-3649, hsa-mir-23a, hsa-mir-1302-10, hsa-mir-4418, hsa-mir-8055, hsa-mir-6716, hsa-mir-6766,
hsa-mir-3202-1, hsa-mir-5093, hsa-mir-4712, hsa-mir-1469, hsa-mir-1915, hsa-mir-124-3, hsa-mir-126, hsa-mir-3917, hsa-mir-6762, hsa-mir-661, hsa-mir-3610, hsa-mir-6782, hsa-mir-939, hsa-mir-4728, hsa-mir-218-2, hsa-mir-606, hsa-mir-1843, hsa-mir-23b, hsa-mir-6165, hsa-mir-6863, hsa-mir-7155, hsa-mir-1302-7, hsa-mir-1288, hsa-mir-218-1, hsa-mir-1255a,
hsa-mir-1260a, hsa-mir-4661, hsa-mir-9718, hsa-mir-5194, hsa-mir-942, hsa-mir-6790, hsa-mir-4524a, hsa-mir-5693, hsa-mir-4289, hsa-mir-12133, hsa-mir-4449, hsa-mir-4311, hsa-mir-4287, hsa-mir-4506, hsa-mir-4768, hsa-mir-4688, hsa-mir-5705, hsa-mir-92a-1, hsa-mir-3912, hsa-mir-7845, hsa-mir-6849, hsa-mir-1271, hsa-mir-6717, hsa-mir-6809, hsa-mir-8062,
hsa-mir-5190, hsa-mir-4477b, hsa-mir-6816, hsa-mir-3199-1, hsa-mir-24-2, hsa-mir-7111, hsa-mir-3692, hsa-mir-1302-2, hsa-mir-6731, hsa-mir-6132, hsa-mir-3153, hsa-mir-10396a, hsa-mir-1284, hsa-mir-548d-2, hsa-mir-3124, hsa-mir-4469, hsa-mir-412, hsa-mir-4696, hsa-mir-1227, hsa-mir-3198-1, hsa-mir-548o, hsa-mir-183, hsa-mir-5192, hsa-mir-548u, hsa-mir-551a,
hsa-mir-15a, hsa-mir-4496, hsa-mir-3972, hsa-mir-5191, hsa-mir-3180-4, hsa-mir-8066, hsa-mir-4711, hsa-mir-6740, hsa-mir-619, hsa-mir-1225, hsa-mir-12115, hsa-mir-6745, hsa-mir-3612, hsa-mir-4457, hsa-mir-6079, hsa-mir-3666, hsa-mir-3977, hsa-mir-4537, hsa-mir-6800, hsa-mir-4724, hsa-mir-2278, hsa-mir-4507, hsa-mir-3159, hsa-mir-1-1, hsa-mir-4423,
hsa-mir-4753, hsa-mir-6826, hsa-mir-5681a, hsa-mir-564, hsa-mir-3939, hsa-mir-4519, hsa-mir-6757, hsa-mir-1293, hsa-mir-7705, hsa-mir-4514, hsa-mir-151a, hsa-mir-5787, hsa-mir-6784, hsa-mir-6529, hsa-mir-3648-2, hsa-mir-4505, hsa-mir-4258, hsa-mir-3202-2, hsa-mir-3180-2, hsa-mir-1231, hsa-mir-7114, hsa-mir-548e, hsa-mir-21, hsa-mir-6071, hsa-mir-7109,
hsa-mir-4477a, hsa-mir-325, hsa-mir-377, hsa-mir-7847, hsa-mir-6078, hsa-mir-1285-2, hsa-mir-4744, hsa-mir-1910, hsa-mir-12130, hsa-mir-5004, hsa-mir-7850, hsa-mir-3161, hsa-mir-5092, hsa-mir-6842, hsa-mir-12136, hsa-mir-3143, hsa-mir-10394, hsa-mir-626, hsa-mir-3913-1, hsa-mir-7112, hsa-mir-597, hsa-mir-369, hsa-mir-3190, hsa-mir-3941, hsa-mir-6770-2,
hsa-mir-181a-2, hsa-mir-4269, hsa-mir-3661, hsa-mir-1286, hsa-mir-12119, hsa-mir-1972-1, hsa-mir-568, hsa-mir-1305, hsa-mir-27a, hsa-mir-936, hsa-mir-6736, hsa-mir-4640, hsa-mir-16-1, hsa-mir-12118, hsa-mir-4714, hsa-mir-3714, hsa-mir-6798, hsa-mir-3180-5, hsa-mir-6830, hsa-mir-583, hsa-mir-222, hsa-mir-4472-2, hsa-mir-4310, hsa-mir-4680, hsa-mir-670,
hsa-mir-6794, hsa-mir-1303, hsa-mir-4268, hsa-mir-4486, hsa-mir-1302-5, hsa-mir-1184-1, hsa-mir-3913-2, hsa-mir-7974, hsa-mir-511, hsa-mir-26b, hsa-mir-18a, hsa-mir-96, hsa-mir-12127, hsa-mir-20a, hsa-mir-3613, hsa-mir-3686, hsa-mir-7703, hsa-mir-6775, hsa-mir-5699, hsa-mir-6764, hsa-mir-6722, hsa-mir-10523, hsa-mir-1184-2, hsa-mir-595, hsa-mir-3678,
hsa-mir-3145, hsa-mir-7973-2, hsa-mir-645, hsa-mir-3188, hsa-mir-6799, hsa-mir-770, hsa-mir-5690, hsa-mir-4774, hsa-mir-4761, hsa-mir-4796, hsa-mir-548ac, hsa-mir-3180-1, hsa-mir-6838, hsa-mir-4526, hsa-mir-760, hsa-mir-4516, hsa-mir-711, hsa-mir-4284, hsa-mir-8052, hsa-mir-541, hsa-mir-4301, hsa-mir-3908, hsa-mir-4317, hsa-mir-4638, hsa-mir-4785,
hsa-mir-4522, hsa-mir-19a, hsa-mir-3960, hsa-mir-182, hsa-mir-6081, hsa-mir-298, hsa-mir-6885, hsa-mir-4420, hsa-mir-320e, hsa-mir-5188, hsa-mir-4439, hsa-mir-6833, hsa-mir-12114, hsa-mir-486-1, hsa-mir-4329, hsa-mir-3911, hsa-mir-4536-1, hsa-mir-6737, hsa-mir-7978, hsa-mir-4650-1, hsa-mir-7107, hsa-mir-6129, hsa-mir-4725, hsa-mir-10398, hsa-mir-938,
hsa-mir-548h-2, hsa-mir-600, hsa-mir-1827, hsa-mir-3646, hsa-mir-1296, hsa-mir-19b-1, hsa-mir-4710, hsa-mir-6859-2, hsa-mir-9-2, hsa-mir-340, hsa-mir-1972-2, hsa-mir-3167, hsa-mir-4270, hsa-mir-7848, hsa-mir-365b, hsa-mir-151b, hsa-mir-671, hsa-mir-5584, hsa-mir-4632, hsa-mir-548c, hsa-mir-12128, hsa-mir-5047, hsa-mir-922, hsa-mir-578, hsa-mir-3679,
hsa-mir-6753, hsa-mir-4304, hsa-mir-3934, hsa-mir-4322, hsa-mir-409, hsa-mir-6822, hsa-mir-330, hsa-mir-3180-3, hsa-mir-6828, hsa-mir-3622b, hsa-mir-7855, hsa-mir-128-1, hsa-mir-4425, hsa-mir-4538, hsa-mir-3085, hsa-mir-1587, hsa-mir-613, hsa-mir-4254, hsa-mir-129-2, hsa-mir-153-2, hsa-mir-6807, hsa-mir-6721, hsa-mir-326, hsa-mir-3925, hsa-mir-10397,
hsa-mir-6729, hsa-mir-4708, hsa-mir-8085, hsa-mir-616, hsa-mir-3658, hsa-mir-7706, hsa-mir-6880, hsa-mir-604, hsa-mir-301b, hsa-mir-1180, hsa-mir-6808, hsa-mir-4758, hsa-mir-10392, hsa-mir-6511a-2, hsa-mir-3200, hsa-mir-4536-2, hsa-mir-3183, hsa-mir-4316, hsa-mir-384, hsa-mir-1301, hsa-mir-4438, hsa-mir-4492, hsa-mir-133a-2, hsa-mir-3119-2, hsa-mir-4754,
hsa-mir-632, hsa-mir-3064, hsa-mir-4645, hsa-mir-3140, hsa-mir-5087

Level 2: binding at a promoter supported by high-throughput data (294):
hsa-let-7a-1, hsa-let-7c, hsa-let-7d, hsa-let-7f-1, hsa-let-7i, hsa-mir-103a-1, hsa-mir-103a-2, hsa-mir-106a, hsa-mir-106b, hsa-mir-107, hsa-mir-1183, hsa-mir-1226, hsa-mir-1229, hsa-mir-1243, hsa-mir-1244-1, hsa-mir-1248, hsa-mir-1254-1, hsa-mir-1255b-2, hsa-mir-125b-2, hsa-mir-1266, hsa-mir-1273c, hsa-mir-1273h, hsa-mir-1278, hsa-mir-1281, hsa-mir-1289-1,
hsa-mir-1291, hsa-mir-1292, hsa-mir-1304, hsa-mir-1307, hsa-mir-130a, hsa-mir-1343, hsa-mir-143, hsa-mir-145, hsa-mir-146a, hsa-mir-148b, hsa-mir-1539, hsa-mir-15b, hsa-mir-16-2, hsa-mir-186, hsa-mir-18b, hsa-mir-1908, hsa-mir-1909, hsa-mir-191, hsa-mir-1913, hsa-mir-199a-1, hsa-mir-199a-2, hsa-mir-199b, hsa-mir-19b-2, hsa-mir-20b, hsa-mir-210,
hsa-mir-211, hsa-mir-214, hsa-mir-22, hsa-mir-223, hsa-mir-2467, hsa-mir-25, hsa-mir-26a-2, hsa-mir-2909, hsa-mir-301a, hsa-mir-30b, hsa-mir-30c-1, hsa-mir-30d, hsa-mir-30e, hsa-mir-3115, hsa-mir-3120, hsa-mir-3121, hsa-mir-3128, hsa-mir-3142, hsa-mir-3150a, hsa-mir-3154, hsa-mir-3163, hsa-mir-3175, hsa-mir-3176, hsa-mir-3177, hsa-mir-3179-1,
hsa-mir-3179-4, hsa-mir-3181, hsa-mir-3184, hsa-mir-3198-2, hsa-mir-3199-2, hsa-mir-320a, hsa-mir-320b-2, hsa-mir-324, hsa-mir-33a, hsa-mir-342, hsa-mir-3611, hsa-mir-363, hsa-mir-3651, hsa-mir-3654, hsa-mir-3657, hsa-mir-3677, hsa-mir-3680-1, hsa-mir-3691, hsa-mir-3922, hsa-mir-3942, hsa-mir-3973, hsa-mir-423, hsa-mir-425, hsa-mir-4285, hsa-mir-4295,
hsa-mir-4296, hsa-mir-4307, hsa-mir-4315-1, hsa-mir-4315-2, hsa-mir-4422, hsa-mir-4424, hsa-mir-4432, hsa-mir-4434, hsa-mir-4440, hsa-mir-4441, hsa-mir-4444-1, hsa-mir-4451, hsa-mir-4453, hsa-mir-4459, hsa-mir-4470, hsa-mir-4473, hsa-mir-4474, hsa-mir-4485, hsa-mir-4489, hsa-mir-4498, hsa-mir-4503, hsa-mir-4504, hsa-mir-4515, hsa-mir-4523, hsa-mir-454,
hsa-mir-4642, hsa-mir-4647, hsa-mir-4651, hsa-mir-4657, hsa-mir-4659a, hsa-mir-4666a, hsa-mir-4668, hsa-mir-4677, hsa-mir-4681, hsa-mir-4706, hsa-mir-4707, hsa-mir-4727, hsa-mir-4730, hsa-mir-4733, hsa-mir-4738, hsa-mir-4741, hsa-mir-4742, hsa-mir-4745, hsa-mir-4749, hsa-mir-4750, hsa-mir-4751, hsa-mir-4755, hsa-mir-4760, hsa-mir-4762, hsa-mir-4771-2,
hsa-mir-4773-1, hsa-mir-4775, hsa-mir-4779, hsa-mir-4782, hsa-mir-4797, hsa-mir-4800, hsa-mir-4804, hsa-mir-484, hsa-mir-4999, hsa-mir-499a, hsa-mir-5000, hsa-mir-5001, hsa-mir-5003, hsa-mir-5088, hsa-mir-5089, hsa-mir-548aa-2, hsa-mir-548al, hsa-mir-548ar, hsa-mir-548aw, hsa-mir-548d-1, hsa-mir-548h-3, hsa-mir-548l, hsa-mir-548y, hsa-mir-550a-1, hsa-mir-550a-2,
hsa-mir-551b, hsa-mir-555, hsa-mir-558, hsa-mir-5585, hsa-mir-5587, hsa-mir-561, hsa-mir-562, hsa-mir-5687, hsa-mir-5695, hsa-mir-5706, hsa-mir-579, hsa-mir-581, hsa-mir-582, hsa-mir-586, hsa-mir-589, hsa-mir-590, hsa-mir-591, hsa-mir-593, hsa-mir-6070, hsa-mir-611, hsa-mir-612, hsa-mir-6133, hsa-mir-621, hsa-mir-623, hsa-mir-624,
hsa-mir-625, hsa-mir-628, hsa-mir-630, hsa-mir-635, hsa-mir-636, hsa-mir-637, hsa-mir-640, hsa-mir-641, hsa-mir-643, hsa-mir-648, hsa-mir-6501, hsa-mir-6505, hsa-mir-6506, hsa-mir-6509, hsa-mir-6511a-1, hsa-mir-6511b-1, hsa-mir-6511b-2, hsa-mir-6514, hsa-mir-6515, hsa-mir-6516, hsa-mir-664a, hsa-mir-664b, hsa-mir-6728, hsa-mir-6734, hsa-mir-6739,
hsa-mir-6741, hsa-mir-6743, hsa-mir-6747, hsa-mir-6749, hsa-mir-6750, hsa-mir-6751, hsa-mir-6755, hsa-mir-6758, hsa-mir-6759, hsa-mir-6767, hsa-mir-6770-1, hsa-mir-6770-3, hsa-mir-6771, hsa-mir-6778, hsa-mir-6779, hsa-mir-6780b, hsa-mir-6783, hsa-mir-6785, hsa-mir-6791, hsa-mir-6792, hsa-mir-6797, hsa-mir-6801, hsa-mir-6802, hsa-mir-6803, hsa-mir-6804,
hsa-mir-6810, hsa-mir-6818, hsa-mir-6819, hsa-mir-6824, hsa-mir-6825, hsa-mir-6827, hsa-mir-6832, hsa-mir-6839, hsa-mir-6840, hsa-mir-6854, hsa-mir-6855, hsa-mir-6857, hsa-mir-6859-1, hsa-mir-6859-3, hsa-mir-6866, hsa-mir-6869, hsa-mir-6879, hsa-mir-6886, hsa-mir-6888, hsa-mir-6889, hsa-mir-6890, hsa-mir-6894, hsa-mir-6895, hsa-mir-7-1, hsa-mir-7106,
hsa-mir-7110, hsa-mir-744, hsa-mir-762, hsa-mir-766, hsa-mir-7976, hsa-mir-8057, hsa-mir-8072, hsa-mir-8075, hsa-mir-8082, hsa-mir-8086, hsa-mir-877, hsa-mir-9-3, hsa-mir-92a-2, hsa-mir-93, hsa-mir-933, hsa-mir-940, hsa-mir-943, hsa-mir-95, hsa-mir-99a

Transcription factor: TWIST1 (twist family bHLH transcription factor 1)
